# gga-miR-1736-5p

Organism: Gallus gallus
Source: miRDB v6.0
Method: targets predicted by MirTarget, scored from 50 to 100; a score above 80 is most likely real

Predicted targets, score 80 to 90 (24):
- SLITRK1 (SLIT and NTRK like family member 1)
- COL3A1 (collagen type III alpha 1 chain)
- KCNAB1 (potassium voltage-gated channel subfamily A member regulatory beta subunit 1)
- XKR6 (XK related 6)
- TMEM33 (transmembrane protein 33)
- HPS5 (HPS5 biogenesis of lysosomal organelles complex 2 subunit 2)
- P4HA3 (prolyl 4-hydroxylase subunit alpha 3)
- TMEM204 (transmembrane protein 204)
- DEAF1 (DEAF1 transcription factor)
- RFLNA (refilin A)
- LMO4 (LIM domain only 4)
- NDE1 (nudE neurodevelopment protein 1)
- EIF3J (eukaryotic translation initiation factor 3 subunit J)
- TMPRSS4 (transmembrane serine protease 4)
- UGGT1 (UDP-glucose glycoprotein glucosyltransferase 1)
- RFC3 (replication factor C subunit 3)
- SMURF1 (SMAD specific E3 ubiquitin protein ligase 1)
- TAF2 (TATA-box binding protein associated factor 2)
- ATRNL1 (attractin like 1)
- NATD1 (N-acetyltransferase domain containing 1)
- NR5A2 (nuclear receptor subfamily 5 group A member 2)
- THUMPD3 (THUMP domain containing 3)
- LGR4 (leucine rich repeat containing G protein-coupled receptor 4)
- SH3YL1 (SH3 and SYLF domain containing 1)

Predicted targets, score 90 to 100 (6):
- ANKHD1 (ankyrin repeat and KH domain containing 1)
- FCRL4 (Fc receptor like 4)
- PES1 (pescadillo ribosomal biogenesis factor 1)
- RPRD1B (regulation of nuclear pre-mRNA domain containing 1B)
- WDSUB1 (WD repeat, sterile alpha motif and U-box domain containing 1)
- WWP1 (WW domain containing E3 ubiquitin protein ligase 1)

Transcript models since retired from RefSeq, score 80 or more (12):
- XM_004945281
- XM_004945283
- XM_015275518
- XM_015281007
- XM_015282814
- XM_015282815
- XM_015290156
- XM_015293518
- XM_015293519
- XM_015298631
- XM_015298637
- XM_426077
